Organism: Rattus norvegicus
Source: Alliance of Genome Resources disease annotations
Evidence codes: IEA electronic annotation

Associated genes (3):
- Kras (KRAS proto-oncogene, GTPase): implicated via orthology, IEA based on KRAS (Hsa)
- Braf (B-Raf proto-oncogene, serine/threonine kinase): implicated via orthology, IEA based on BRAF (Hsa), Braf (Mmu)
- Map2k1 (mitogen activated protein kinase kinase 1): implicated via orthology, IEA based on Map2k1 (Mmu)

Further genes annotated to more specific terms (1):
- Map2k2 (mitogen activated protein kinase kinase 2)

Disease: cardiofaciocutaneous syndrome
A RASopathy characterized by unusually sparse, brittle, curly hair, macrocephaly, a prominent forehead and bi-temporal narrowing, intellectual disability, failure to thrive, congenital heart defects, short stature and skin abnormalities, and has material basis in mutation in the BRAF, MAP2K1, MAP2kK2 and KRAS genes.
Identifier: DOID:0060233
Synonyms: cardio-facial-cutaneous syndrome; cardio-facio-cutaneous syndrome; CFCS; CFC syndrome
Parent terms: is a monogenic disease; is a RASopathy; is a congenital heart disease; is a ectodermal dysplasia; is a Failure to Thrive; is a Facies
Child terms with annotated genes: cardiofaciocutaneous syndrome 1 (1); cardiofaciocutaneous syndrome 2 (1); cardiofaciocutaneous syndrome 3 (1); cardiofaciocutaneous syndrome 4 (1)
